microRNA set: HIF-1 signaling pathway
Species: Mus musculus
Database: miEAA, KEGG mature

microRNAs (245):
mmu-miR-16-5p, mmu-miR-466i-3p, mmu-miR-145a-5p, mmu-miR-466d-3p, mmu-miR-497a-5p, mmu-miR-294-3p, mmu-miR-3064-5p, mmu-miR-410-3p, mmu-miR-223-3p, mmu-miR-384-3p, mmu-miR-3095-5p, mmu-miR-3086-3p, mmu-miR-3473c, mmu-miR-17-3p, mmu-miR-324-3p, mmu-miR-122-5p, mmu-miR-466o-3p, mmu-miR-291a-3p, mmu-miR-146a-3p, mmu-miR-106a-5p, mmu-miR-466c-3p, mmu-miR-667-3p, mmu-miR-17-5p, mmu-miR-1969, mmu-miR-339-5p,
mmu-miR-146a-5p, mmu-miR-320-3p, mmu-miR-219a-5p, mmu-miR-101a-3p, mmu-miR-98-5p, mmu-miR-599, mmu-miR-5121, mmu-miR-204-5p, mmu-miR-669c-3p, mmu-miR-195a-5p, mmu-miR-344f-3p, mmu-miR-1894-3p, mmu-miR-466a-5p, mmu-miR-193b-3p, mmu-miR-30e-5p, mmu-miR-466l-5p, mmu-miR-362-5p, mmu-miR-290a-5p, mmu-miR-302d-3p, mmu-miR-3097-5p, mmu-miR-466p-3p, mmu-miR-30a-5p, mmu-miR-1896, mmu-miR-546, mmu-miR-221-3p,
mmu-miR-466a-3p, mmu-miR-5101, mmu-miR-466e-5p, mmu-miR-466l-3p, mmu-miR-19b-3p, mmu-miR-541-5p, mmu-miR-199a-3p, mmu-let-7e-5p, mmu-miR-10a-5p, mmu-miR-342-3p, mmu-miR-295-3p, mmu-miR-1904, mmu-miR-218-5p, mmu-miR-30b-5p, mmu-miR-3471, mmu-miR-129-2-3p, mmu-miR-7a-5p, mmu-miR-125b-2-3p, mmu-miR-3089-5p, mmu-miR-499-5p, mmu-miR-494-3p, mmu-miR-152-3p, mmu-miR-297b-3p, mmu-miR-188-5p, mmu-miR-681,
mmu-miR-301b-3p, mmu-miR-3087-3p, mmu-miR-29c-3p, mmu-miR-376b-3p, mmu-miR-3085-3p, mmu-miR-741-3p, mmu-miR-181b-5p, mmu-miR-666-3p, mmu-miR-706, mmu-miR-466p-5p, mmu-miR-124-3p, mmu-miR-143-3p, mmu-miR-669m-3p, mmu-miR-200c-3p, mmu-miR-136-5p, mmu-miR-24-3p, mmu-miR-466d-5p, mmu-miR-344e-3p, mmu-miR-9-5p, mmu-miR-431-5p, mmu-miR-222-3p, mmu-miR-874-3p, mmu-miR-380-3p, mmu-miR-3473a, mmu-miR-93-5p,
mmu-miR-669d-5p, mmu-miR-297a-5p, mmu-miR-377-3p, mmu-miR-291b-3p, mmu-miR-466q, mmu-miR-350-3p, mmu-miR-107-3p, mmu-miR-503-5p, mmu-miR-539-5p, mmu-miR-3105-3p, mmu-miR-96-3p, mmu-miR-665-3p, mmu-miR-449a-3p, mmu-miR-26a-5p, mmu-miR-346-3p, mmu-miR-129-5p, mmu-miR-381-3p, mmu-miR-539-3p, mmu-miR-467a-5p, mmu-miR-878-5p, mmu-miR-150-5p, mmu-miR-1943-5p, mmu-miR-142a-3p, mmu-miR-34b-5p, mmu-miR-3967,
mmu-miR-466f-3p, mmu-miR-466b-3p, mmu-miR-31-5p, mmu-miR-3099-3p, mmu-miR-297b-5p, mmu-miR-1b-5p, mmu-miR-344d-3p, mmu-miR-1198-5p, mmu-miR-105, mmu-miR-410-5p, mmu-miR-30d-5p, mmu-miR-224-5p, mmu-miR-200b-3p, mmu-miR-15a-5p, mmu-miR-126a-3p, mmu-miR-1195, mmu-miR-99b-5p, mmu-miR-27a-3p, mmu-miR-758-3p, mmu-miR-125b-5p, mmu-miR-200a-3p, mmu-miR-148a-3p, mmu-miR-370-3p, mmu-miR-433-3p, mmu-miR-489-3p,
mmu-miR-467g, mmu-miR-203-3p, mmu-miR-590-3p, mmu-miR-296-3p, mmu-miR-125a-5p, mmu-miR-378a-3p, mmu-miR-297c-5p, mmu-miR-101b-3p, mmu-miR-466n-3p, mmu-miR-1970, mmu-miR-214-3p, mmu-miR-148b-3p, mmu-let-7b-5p, mmu-miR-298-5p, mmu-miR-10b-5p, mmu-miR-133a-3p, mmu-let-7i-5p, mmu-miR-146b-5p, mmu-miR-106b-5p, mmu-miR-873a-5p, mmu-miR-3090-5p, mmu-miR-5127, mmu-miR-876-5p, mmu-miR-144-3p, mmu-miR-129-1-3p,
mmu-miR-1199-5p, mmu-miR-3110-5p, mmu-miR-376c-3p, mmu-miR-292a-3p, mmu-miR-290a-3p, mmu-miR-1188-5p, mmu-miR-29a-3p, mmu-miR-329-3p, mmu-miR-103-3p, mmu-miR-340-5p, mmu-miR-3470b, mmu-miR-20b-5p, mmu-miR-20a-5p, mmu-miR-384-5p, mmu-miR-375-3p, mmu-miR-669b-5p, mmu-miR-883a-5p, mmu-miR-210-3p, mmu-miR-425-5p, mmu-miR-29b-3p, mmu-miR-3098-3p, mmu-miR-466m-3p, mmu-miR-28a-5p, mmu-miR-5125, mmu-miR-1192,
mmu-miR-7b-5p, mmu-miR-7a-2-3p, mmu-miR-804, mmu-miR-292a-5p, mmu-miR-34a-5p, mmu-miR-199a-5p, mmu-miR-362-3p, mmu-miR-139-5p, mmu-miR-466i-5p, mmu-miR-451a, mmu-miR-467f, mmu-miR-1187, mmu-miR-882, mmu-miR-30c-5p, mmu-miR-466k, mmu-miR-132-3p, mmu-miR-1190, mmu-miR-193a-3p, mmu-miR-883a-3p, mmu-miR-185-5p, mmu-miR-466e-3p, mmu-miR-1a-3p, mmu-miR-29b-1-5p, mmu-miR-7a-1-3p, mmu-miR-669f-3p,
mmu-miR-34b-3p, mmu-miR-3088-3p, mmu-miR-3065-5p, mmu-miR-18a-5p, mmu-miR-181a-5p, mmu-miR-182-5p, mmu-miR-338-3p, mmu-miR-709, mmu-miR-875-3p, mmu-miR-495-3p, mmu-miR-692, mmu-miR-669e-5p, mmu-miR-342-5p, mmu-miR-450b-5p, mmu-miR-155-5p, mmu-miR-429-3p, mmu-miR-449a-5p, mmu-miR-208a-5p, mmu-miR-883b-3p, mmu-miR-149-5p
